# gga-miR-1756b

Organism: Gallus gallus
Source: miRDB v6.0
Method: targets predicted by MirTarget, scored from 50 to 100; a score above 80 is most likely real

Predicted targets, score 80 to 90 (95):
ADAL ADAMTS1 AFAP1L2 ANP32B ARHGAP12 ATRX CAMK2G CD83 CECR1 CLDN8 CLOCK CLTA CLTC CNTN4 COMMD10 DAB2IP DAPK1 DDX28 DDX3X DPH5 EMC6 FBLN2 FOXK1 FRRS1L FYN
GFRAL GLIS3 GLOD5 GRAP2 GRIA1 GUCY1B3 HACE1 KCNB2 KCNK9 KMT5A LGI2 LOC101747868 LPAR6 LRRC66 MAPRE1 MARVELD2 MATCAP2 MEST MSL3 NAA15 NABP1 NACA NCAPG2 NCEH1 NCOA2
NDFIP2 NET1 NPR3 PCM1 PDCD1LG2 PDE3A PDZRN4 PHF21A PLEKHA3 PLXNB2 PMPCA RCL1 RFKL RNF145 RORA S1PR3 SACK1B SAMD12 SERBP1 SH2B3 SH3BGR SLC9A3 SPOUT1 STK26 STK3
TAFA1 TLR7 TM4SF1a TMEM273 TNFSF13B TNPO1 TRABD2B UNC5C UNC5D USP20 USP6NL VAPB VPS26B WDR33 WDR5B WDR89 WIPF1 ZDHHC21 ZHX3 ZNF608

Predicted targets, score 90 to 100 (47):
MCF2L, RFX8, GPR19, RAB10L, RAB1B, ADAM9, FANCD2OS, CDH8, GUCY1A2, CPM, CAPN6, IL1R2, CHADL, PNRC1, OSBPL3, ZNF236, TRIM8, TMEM38B, SCNN1D, FAM124A, CCNJL, BGN, PIAS1, SLC44A1, CD2AP,
TNFSF4, ZFYVE26, CLIC5, SSPN, ARID4A, GDAP2, LNPEP, BICD1, STXBP3, NRXN1, LRP1, TCF12, GPR12, GAREM1, ALCAM, MAP2K4, NAA25, STRN, AJAP1, PITPNC1, KDM1B, SPATS2L

Transcript models since retired from RefSeq, score 80 or more (94):
XM_015293256, XM_015288190, XM_015293255, XM_015282610, XM_015293181, XM_004935194, XM_015288157, XM_015274672, XM_015288164, XM_015285396, XM_015288323, XM_015282790, XM_015282415, XM_015277849, XM_015281838, XM_015277845, XM_015282121, XM_015285474, XM_015283435, XM_015285143, XM_015282122, XM_004949695, XM_015291046, XM_429188, XM_015289832,
XM_015281836, XM_015277854, XM_015282118, XM_015275967, XM_015288310, XM_015277853, XM_423284, XM_015275300, XM_015285411, XM_015288156, XM_015278889, XM_015281832, XM_015277844, XM_015288316, XM_015274146, XM_015281831, XM_015285407, XM_015285406, XM_015292124, XM_015285405, XM_015288305, XM_015288307, XM_004937732, XM_015294910, XM_015281833,
XM_015284195, XM_015278767, XM_015294913, XM_004935191, XM_015278017, XM_015282608, XM_015299173, XM_015277848, XM_015276104, XM_015290266, XM_015288306, XM_015288317, XM_015283054, XM_015288313, XM_015285164, XM_015298092, XM_015288308, XM_015277850, XM_015285403, XM_015285409, XM_015275618, XM_015279978, XM_015291850, XM_015293257, XM_015294907,
XM_015277847, XM_015288304, XM_015293756, XM_015293258, XM_015294906, XM_015288311, XM_015288309, XM_015277842, XM_015287498, XM_015278020, XM_015285404, XM_015286093, XM_015287398, XM_015288945, XM_015278887, XM_015297071, XM_015277846, XM_015278888, XM_015297072
